Gene set: abnormal gestational length
Species: Mus musculus (genes given as human orthologs)
Database: Harmonizome dataset MPO Gene-Phenotype Associations
Description: anomaly in the usual duration of time between when a fertilized egg implants in the wall of the uterus and the birth of offspring (Mammalian Phenotype Ontology, MP_0002292)
Link: http://www.informatics.jax.org/searches/Phat.cgi?id=MP:0002292
Set type: phenotype
Association: gene-phenotype associations from phenotyping studies of knockout mice
Measurement: association by various assays depending on phenotype

Genes (12):
AKR1C3 ALPG B4GALT1 BMP2 CDKN1C CENPB COMT FSHR GHR INHBB LPAR3 TIPARP
